Organism: Schizosaccharomyces pombe
Source: PomBase single-locus phenotype annotations

Genes whose perturbation gives this phenotype (4):
- crp79 (poly(A)-binding protein Crp79): crp79delta (deletion, Western blot assay) PMID:20531409
- cuf2 (Cu metalloregulatory transcription factor Cuf2): cuf2delta (deletion, transcript expression level) PMID:23628763
- mes1 (protein Mes1): mes1delta (deletion, Western blot assay) PMID:15791259
- plo1 (Polo kinase Plo1): plo1+ (wild_type, Knockdown, Western blot assay) PMID:20383139

Phenotype: decreased protein level during meiosis
A cell phenotype in which the amount of protein measured in a cell during one or both meiotic nuclear divisions is lower than normal. Total protein or a specific protein may be affected.
Identifier: FYPO:0003550
Synonyms: decreased protein level during meiotic nuclear division; reduced protein level during meiosis
Parent terms: is a decreased protein level during meiotic cell cycle
